microRNA set: GO0055074 calcium ion homeostasis
Species: Mus musculus
Database: miEAA, miRWalk GO mature

microRNAs (10):
- mmu-miR-103-3p
- mmu-miR-107-3p
- mmu-miR-15a-5p
- mmu-miR-17-5p
- mmu-miR-19b-3p
- mmu-miR-24-3p
- mmu-miR-297a-5p
- mmu-miR-301b-3p
- mmu-miR-340-5p
- mmu-miR-34b-5p
